Relations of Homo sapiens CHEK2 in MSigDB transcription factor motif sets, through Pathway Commons

CHEK2 has its expression controlled by CEBPB.